microRNA set: Pituitary Neoplasms
Species: Homo sapiens
Database: miEAA, HMDD precursor

microRNAs (31):
- hsa-let-7a-1
- hsa-let-7a-2
- hsa-let-7a-3
- hsa-let-7a-5p
- hsa-let-7b
- hsa-let-7c
- hsa-let-7d
- hsa-let-7e
- hsa-let-7f-1
- hsa-let-7f-2
- hsa-let-7f-5p
- hsa-let-7g
- hsa-let-7i
- hsa-mir-106b
- hsa-mir-107
- hsa-mir-132
- hsa-mir-15a
- hsa-mir-15b
- hsa-mir-16-1
- hsa-mir-16-2
- hsa-mir-17
- hsa-mir-195
- hsa-mir-206
- hsa-mir-20a
- hsa-mir-21
- hsa-mir-300
- hsa-mir-372
- hsa-mir-373
- hsa-mir-381
- hsa-mir-410
- hsa-mir-655
